Organism: Homo sapiens
Source: Enrichr library Rummagene kinases
Set type: gene sets mined from supplementary tables of open-access papers
Resource: https://rummagene.com/

Genes (33):
- AKNA (AT-hook transcription factor)
- ARHGEF15 (Rho guanine nucleotide exchange factor 15)
- B3GNT4 (UDP-GlcNAc:betaGal beta-1,3-N-acetylglucosaminyltransferase 4)
- BRCA1 (BRCA1 DNA repair associated)
- CALM2 (calmodulin 2)
- CCL17 (C-C motif chemokine ligand 17)
- CLU (clusterin)
- CXXC4 (CXXC finger protein 4)
- CYP39A1 (cytochrome P450 family 39 subfamily A member 1)
- DCC (DCC netrin 1 receptor)
- DHRS2 (dehydrogenase/reductase 2)
- DIO1 (iodothyronine deiodinase 1)
- EBI3 (Epstein-Barr virus induced 3)
- ERRFI1 (ERBB receptor feedback inhibitor 1)
- GEMIN5 (gem nuclear organelle associated protein 5)
- ID3 (inhibitor of DNA binding 3)
- LCN12 (lipocalin 12)
- LIF (LIF interleukin 6 family cytokine)
- MAP7 (microtubule associated protein 7)
- MFRP (membrane frizzled-related protein)
- MORN2 (MORN repeat containing 2)
- MYRIP (myosin VIIA and Rab interacting protein)
- NCDN (neurochondrin)
- NOAZFP (nucleolar atypical zinc finger)
- NUDCD2 (NudC domain containing 2)
- PGBD5 (piggyBac transposable element derived 5)
- PKIG (cAMP-dependent protein kinase inhibitor gamma)
- SCGB3A2 (secretoglobin family 3A member 2)
- SLC22A2 (solute carrier family 22 member 2)
- SLC35A5 (solute carrier family 35 member A5)
- VN1R2 (vomeronasal 1 receptor 2)
- VN1R3 (vomeronasal 1 receptor 3)
- ZNF691 (zinc finger protein 691)

Gene list: PMC3470785-NIHMS377161-supplement-3.pdf-476-NEK3 NEK3
Study: PMC3470785
